Organism: Homo sapiens
Source: Human Protein Atlas

Genes (1):
- PNPO (pyridoxamine 5'-phosphate oxidase)

Gene class: Pyridoxine biosynthesis
